GO term: solute:inorganic anion antiporter activity
Species: Nakaseomyces glabratus CBS 138
Database: Gene Ontology annotations
Description: Enables the transfer of a solute or solutes from one side of a membrane to the other according to the reaction: inorganic anion(out) + solute(in) = inorganic anion (in) + solute(out).
Identifier: GO:0005452
Synonyms: inorganic anion exchanger activity
Parent terms: is a antiporter activity
Aspect: molecular function
Evidence codes: IEA electronic annotation

Genes annotated directly (1):
- CAGL0J08294g: enables, IEA
